ZNF433 (zinc finger protein 433)
Homo sapiens, ChEA3 tissue library, liver

Content: genes co-expressed with the factor in samples of this tissue

Co-expressed genes (300):
MBD3L4, SS18L2P1, RP11-21G15.1, RP11-292K15.2, RPL5P19, UPF3AP2, TRAJ11, RP11-96J19.1, TMEM185AP1, CCT6P4, H3P16, OR1N1, MTATP6P24, MBD3L3, POM121L14P, RP11-267N12.2, TSEN15P1, UBE2V1P6, PIGFP1, RP11-189G24.2, RP11-321N4.5, GOLGA8H, ATG4C, MTND4LP13, ZNF441,
RP11-373N22.4, DENND10P1, RP13-977J11.5, RP11-692M12.5, DAND5, PVRIG2P, SUMO2P15, RPL17P46, HMGA1P2, MTCO3P24, RP11-578F21.2, TMEM97P1, COX6CP10, SPDYE5, RP11-59H7.1, TEKT5, LL22NC03-80A10.11, RPL23AP85, HTR2B, RPS2P39, KCNMB3, RP11-368P15.2, RP4-744I24.4, TECRL, CH507-152C13.4,
SYT10, RP11-325L12.5, AMELX, RP11-158M2.6, OR11N1P, IFNNP, HTRA4, RPL7P39, RP11-359H3.1, RP11-1415C14.3, RP11-632C17__A.1, RP11-425L10.1, RUMY1, RP11-814E24.3, CTD-3187F8.12, RP11-275I14.2, SLC25A6P5, MTND5P8, CTD-2192J16.17, GPC2, RP5-1142J19.2, ZNF615, RP11-478C1.8, CIMIP6, SNRPCP16,
CCZ1B, RP3-522J7.5, PPP1R3A, RP3-422G23.4, SNRPGP5, RP11-545M17.2, RP5-966M1.7, TBATA, YBX2P1, OR1L8, SUPT4H1P1, LL0XNC01-39B3.1, SPICE1, RPS24P16, CTC-429P9.4, CTB-95B16.1, RP11-15B17.2, RP11-467J12.2, RP11-100G15.10, RP4-675G8.3, RAB43P1, RP11-662B19.1, RPL6P8, LIN28AP2, PPIAP22,
H3C4, RAB5CP2, MARK3P3, RP11-72B4.2, ZNF41, RP11-62H7.3, MTND5P23, CTAGE9, RP11-114F3.5, MTCO3P11, CLIC2, RP11-299J3.6, HNRNPA1P59, RP11-386M24.5, PRELID3BP4, AC112229.6, AC084290.2, RP11-56B16.2, AC104772.1, RP11-109N23.5, AC124914.3, ZNF849P, TDP1, PCNPP5, SV2B,
ZNF805, RP3-468K18.6, ZNF483, NANP, RP11-49K24.5, MTND5P24, AL121578.7, PATE2, IRAK1BP1, MTND3P4, RP11-177C12.4, GOLGA2P4, NPIPB1P, NPM1P24, CSN1S1, HNRNPA1P36, CTD-2583A14.1, AC009977.1, ZNF347, FABP5P2, BNIP3P25, RPL21P132, RP11-270B14.1, RP11-121C6.4, HSFY3P,
RP11-573M3.3, RPL23AP20, DEUP1, DAP3P1, ZNF37BP, AC018638.1, DDTP1, HSPA8P15, CTSLP8, RP11-129B9.2, SEPTIN14P8, ZNF887P, RP11-116B13.1, PDE10A, KBTBD7, PSG3, RP1-206D15.5, NDUFA3P1, EPC1, POLK, PAQR3, TAAR1, MED17, RP11-226L15.1, RP11-346C16.6,
CDHR3, OR1E3, RPS6KB1, GH2, CSH2, SMG1P2, CSH1, RPL26P35, RP11-564A8.8, GPR142, RP11-266L9.3, PSG1, CSHL1, CREB1, RP11-470B22.1, RNF14, ZNF391, EIF4E1B, FAM170A, RP11-395C3.1, RP11-427P5.3, AP004289.2, NUP54, RP11-529K1.3, RP11-472F14.4,
RRN3P1, NEUROD6, CTD-2122P11.1, AC005102.1, TUBB8P2, ZNF736, RP11-12J10.3, CCDC172, PRAMEF2, PDS5B, RP11-504P24.3, WRN, CLN5, RP5-979D14.1, GARIN2, EID2, CLDN20, RP11-219G17.6, NUFIP1P1, HBS1L, ZNHIT6, ANKRD26P2, PSG9, FOXE3, TMEM67,
RP11-963H4.2, RP11-697N18.2, LCORL, RPSAP64, GXYLT1P4, ZBED5, HSPA8P3, ZNF10, MTATP6P11, NKAPL, PDCD6IPP2, KPNA1, DHX29, LTN1, RP11-613F22.6, ATG12P2, ZNF225, TRNT1, HMGB1P17, ZNF382, AC024560.3, AC006133.7, RP1-72A23.1, HSPE1P26, TAS2R12P,
AC010240.2, AFG1L, FER, HMGB1P14, RP11-316K19.3, DHX36, RP11-467I20.4, NGLY1, ZKSCAN2, TENT2, CH17-64J14.4, MED13, SLC8A1, USP37, RP1-7G5.5, ZNF708, FASTKD1, TAS2R20, SECISBP2L, CTD-2623N2.3, ITGB1BP2, SRRD, RP11-90O23.1, SPTY2D1, TTC21B,
AC007326.9, LRBA, HNRNPA1P68, RP11-323I15.2, AGAP13P, ZNF141, SENP7, ZNF254, AK9, RP3-422G23.3, RRN3, THAP9, RP11-719N22.1, MT1A, AC091180.1, NDUFB1P2, RP11-73M18.11, FCF1, RBP7, UHRF2, SYF2P2, CTD-2553L13.7, ZNF519, RPL17P25, CHD1
